Organism: Homo sapiens
Source: Enrichr library Rummagene transcription factors
Set type: gene sets mined from supplementary tables of open-access papers
Resource: https://rummagene.com/

Genes (34):
- KMT5B (lysine methyltransferase 5B)
- SBF1 (SET binding factor 1)
- SCN1A (sodium voltage-gated channel alpha subunit 1)
- SCN2A (sodium voltage-gated channel alpha subunit 2)
- SEMA5A (semaphorin 5A)
- SEZ6L2 (seizure related 6 homolog like 2)
- SGSH (N-sulfoglucosamine sulfohydrolase)
- SHANK2 (SH3 and multiple ankyrin repeat domains 2)
- SHANK3 (SH3 and multiple ankyrin repeat domains 3)
- SLC22A10 (solute carrier family 22 member 10 (gene/pseudogene))
- SLC22A25 (solute carrier family 22 member 25)
- SLC22A9 (solute carrier family 22 member 9)
- SLC25A12 (solute carrier family 25 member 12)
- SLC6A4 (solute carrier family 6 member 4)
- SLC6A8 (solute carrier family 6 member 8)
- SLC9A6 (solute carrier family 9 member A6)
- SLCO1C1 (solute carrier organic anion transporter family member 1C1)
- SMC1A (structural maintenance of chromosomes 1A)
- ST8SIA2 (ST8 alpha-N-acetyl-neuraminide alpha-2,8-sialyltransferase 2)
- SYN1 (synapsin I)
- TBR1 (T-box brain transcription factor 1)
- TBX1 (T-box transcription factor 1)
- TRIO (trio Rho guanine nucleotide exchange factor)
- TSC1 (TSC complex subunit 1)
- TSC2 (TSC complex subunit 2)
- TTN (titin)
- TUBA1A (tubulin alpha 1a)
- TUBGCP5 (tubulin gamma complex component 5)
- UBE3A (ubiquitin protein ligase E3A)
- UPF3B (UPF3B regulator of nonsense mediated mRNA decay)
- UPP2 (uridine phosphorylase 2)
- VIP (vasoactive intestinal peptide)
- VPS13B (vacuolar protein sorting 13 homolog B)
- YWHAE (tyrosine 3-monooxygenase/tryptophan 5-monooxygenase activation protein epsilon)

Gene list: PMC4237056-Table1.PDF-15-SATB2 SATB2
Study: PMC4237056
